# Occipital Encephalocele

Organism: Homo sapiens
Source: Enrichr library DisGeNET
Set type: genes associated with a disease
Resource: https://www.disgenet.org

Genes (22):
B4GAT1, B9D1, B9D2, CC2D2A, CEP290, CNTLN, COL18A1, CSPP1, CYP26B1, DACT1, FKRP, FKTN, HOXD13, LAMB1, LARGE1, MKS1, POMT1, POMT2, RPGRIP1L, TCTN1, TMEM231, TMEM67
